GO term: thioredoxin-dependent peroxiredoxin activity
Species: Drosophila melanogaster
Database: Gene Ontology annotations
Description: Catalysis of the reaction: [thioredoxin]-dithiol + a hydroperoxide = [thioredoxin]-disulfide + an alcohol + H2O.
Identifier: GO:0140824
Parent terms: is a peroxiredoxin activity
Aspect: molecular function
Evidence codes: IDA direct assay; IEA electronic annotation; ISS sequence or structural similarity; NAS non-traceable author statement

Genes annotated directly (9):
- CG12896 (uncharacterized protein): enables, IEA; ISS
- Gpxl (Glutathione peroxidase-like): enables, ISS PMID:12715897
- Gtpx (Glutathione peroxidase homolog with thioredoxin peroxidase activity): enables, IDA PMID:12715897; IDA PMID:17098255
- Prx1 (Peroxiredoxin 1): enables, IEA
- Prx2 (Peroxiredoxin 2): enables, NAS PMID:10632718; IDA PMID:11677042; IDA PMID:11877442; IEA
- Prx3 (Peroxiredoxin 3): enables, IDA PMID:11677042; IEA
- Prx4 (Peroxiredoxin 4): enables, IDA PMID:11677042; IEA
- Prx5 (Peroxiredoxin 5): enables, IEA; ISS
- Prx6c (Peroxiredoxin 6c): enables, IEA
